Organism: Homo sapiens
Source: Enrichr library ARCHS4 TFs Coexp
Set type: genes whose expression correlates most with the named gene across public RNA-seq samples
Resource: http://amp.pharm.mssm.edu/archs4

Genes (299):
ZAN, RP5-867C24.1, ZNF419, BIN2P2, PM20D1, MEIG1, RPS26P56, DNAJA2, AC002075.4, PABPC1P4, STK17A, CT476828.5, ACTR3P2, CLIC4P1, PEX19, ASCL2, DUSP2, CAPZA2, MTG1, RAPGEF2, AFG2B, SIGLECL1, DNAAF8, SLC22A8, RPL7P32,
FAM53A, HNRNPA3P2, HNRNPCP3, NHERF1, YBX1P6, HSPA8P3, TUBGCP2, AC010468.1, RPS3AP26, WDR53, CT476828.21, SLC39A8, C10orf105, LCP2, FABP5P1, CD8A, RP11-815J4.7, TCP10L2, CCDC83, TECRP1, EIF4G3, GLUD1P3, PHF1, TRAJ31, RP11-435F17.1,
MRM3, RP11-211N8.6, CTDNEP1, RP11-244J10.1, RP11-318C24.1, EIF3FP1, KRTAP4-16, AC073264.10, DNAJC15, TRBC2, DCAF15, WASHC2FP, CD8B2, TDRD15, LYPLA2P1, AK3, MRPS31P2, SMCO2, MAP2K3, AP000281.1, TMEM181, SERPINB1, SUB1P3, TRAV1-2, RP1-278E11.3,
AC145141.1, RNF216, ZNF622, PHB1P21, TRBV7-6, CHST14, RBM18, RP11-364L4.1, RP11-168J18.6, MTX1, HNRNPA1P56, FTCDNL1, OSR1, LPIN2, KRTAP16-1, RPSAP49, KLHDC10, TOMM20P2, SPATA31H1, RP11-889L3.1, RP11-401E5.2, RPL35P8, PRKY, BBLN, EMP3,
RP4-612B15.2, HOXD10, RP11-23J18.1, CEMP1, ZNF804B, COL6A4P1, SGSH, PAOX, E2F5, MKRN2OS, BID, RPL7P53, RP11-553N16.1, SOCS6, NPM1P46, TAF13, AC004076.9, H2AZP1, NRIP3, ETHE1, OSBPL7, LIPN, DRC2, GRIN3A, ZNF614,
ZNF628, CHPT1, RP11-536P16.5, SLC45A3, HNRNPA3P3, EIF2A, RPS7P12, MAST2, PRELID1P1, TEX29, C3AR1, AK9, CENPBD1P, RPL23AP78, PARP10, RP11-423H2.1, PPP4R1L, FAM197Y7, NAA80, RPSAP8, RP11-301M17.1, MT1P3, POLE2, TMEM64, C1orf159,
WNT6, MRPL10, B4GALT6, RPL10AP3, MYL6BP1, RP11-416L21.2, NME8, RP11-323I15.2, HTR1A, LAP3P2, FCMR, XPO6P1, TMEM204, RP11-114H24.4, MIX23P1, R3HCC1, CTD-2510F5.6, IL18RAP, PLIN3, CTD-2013N17.1, LURAP1, AC114812.9, TRBJ2-2P, RP11-794P6.2, RP11-470B22.1,
TSPY10, ORAI1, RPL9P25, RPSAP54, TRAV3, PELI2, RPS7P10, RTP4, RP11-342F17.2, TC2N, L3MBTL2, AC092664.1, TRBV7-5, RP1-89D4.1, RPL7AP66, SMC2, CPT2, IL7, RHBDD2, AMZ2P2, MAP1S, OLR1, PICK1, TSPY2, LINGO4,
CD81, RPSAP14, WWP1P1, RP11-179H18.5, RP11-355O1.7, AP000654.5, HNRNPA1P42, CCNL2, DNAJB1P1, RPL5P15, CTD-3148I10.9, BTF3, RPS10P20, ZNF890P, EPHA8, RP11-324J13.1, CC2D1B, CHMP7, TRBJ2-7, RP11-1275J23.3, RP11-558O12.1, RP11-65B7.2, RPS17P2, RPS10-NUDT3, TSPY3,
INKA1, PEX39, ZNF575, OR2C3, GDPD3, RP11-74E24.2, CTC-451P13.1, AC006011.4, SSX13P, RP11-7D5.2, LYL1, DEK, RAB1C, TPM3P2, KLRG2, SLC38A10, ZNF524, RPSAP12, RPS15AP17, RP11-262D11.2, RPS3AP41, AC005281.1, RP11-383G6.4, TRMT112P6, RP13-444K19.1,
SSBP4, TIMCCP1, RP11-183G22.1, PES1P1, ABHD13, TRBJ1-5, RPS24P13, CTD-2206G10.2, TEX13C, EAF2, RPS2P28, TAS1R3, XKR7, SUGP1, KB-1247B1.1, DUX4L18, CHD1L, KLHL20, ATP2B1, LA16C-306E5.2, SEL1L, UBXN1, PYCR2, MAPK6P4, PRAF2,
RPSAP15, NDUFAF4P4, NDUFAF4P1, CIC, RPL34P27, RP11-83M16.1, RP11-114H23.3, RP11-1094M14.8, RPL21P134, UBA52P3, DESI2, AC022210.2, ABHD14B, TCP10L3, LRWD1, FBXW10B, MAF1, DUX4L19, TREX2, CD300E, RPSAP4, IRAK2, MCUB, RPS20P21

Gene set: DRGX human tf ARCHS4 coexpression
